Gene list: BHT-101
Species: Homo sapiens
Database: Enrichr library DepMap CRISPR GeneDependency CellLines 2023
Set type: genes whose CRISPR knockout reduces the fitness of a cancer cell line
Resource: https://depmap.org/

Genes (560):
HMGN1, TM7SF2, CDH2, MPHOSPH6, STK11, LEMD2, JAK1, CSH2, HSP90AB1, ITM2B, TRIM28, YIPF3, KLHL11, BICDL2, RAB24, PALB2, CCDC6, MAF1, HNRNPA1, SLX9, TNPO1, BRD2, RCOR2, RGP1, IDH3A,
RNF31, MRPL40, PRUNE1, ANKRD17, FANCM, APOLD1, ADAM11, GOLGA8M, CD151, FAM110D, KLHDC8A, HSPA14, CTDNEP1, SRRM2, BRAF, PCBD1, MARCHF9, TMEM52, HCFC1R1, MBTD1, PTK2, MAP3K11, PAQR6, RAC3, CTXN1,
MED13L, RHPN1, MRPL12, SETD1B, MRPL28, MICOS10, MIB2, AGAP2, DCAF12, MIOS, GLI4, GP1BB, SDHAF2, GJA3, HEATR5B, RTRAF, ILK, ZFP41, RBM5, PDCD5, ZDHHC8, NDUFA13, ISYNA1, ASH2L, SPNS1,
SAMD4B, OST4, OLFML3, ADAT2, KRTAP4-3, MRPS18B, AARS2, MZT2A, VPS54, HUS1, MDM2, TEN1, CHCHD3, COG6, RASA4, TAF1D, PIGY, H3-3B, ZNF185, EIF5AL1, LAMTOR4, BLTP3A, SCAF1, MEMO1, AHCYL1,
GALK1, VPS39, ADAT3, CYB561D1, CALML6, EFR3A, SMG8, HAPLN2, MRPS7, RSPH9, CASC3, KIFC1, TUSC2, TECR, ZC3H3, TMSB10, PAQR4, MTSS1, ACSF2, TMEM208, CDCA3, KRTCAP2, RHOF, BCL2L2, ZFR,
MAP2K1, VEZT, DET1, RNASEH2A, INTS15, LYSMD1, DNAJA1, PTMS, SLC3A2, RELB, USF2, PXN, CACNB3, DVL1, GGNBP2, NPB, DDN, PARS2, VPS4B, COP1, GATAD2A, CDK6, LIN37, FBLIM1, TPM4,
DRG1, TIGD5, HIKESHI, CYB5B, YPEL1, RAB26, PRR7, PRKRIP1, TRIM61, COG7, MAPK1, MROH6, VTI1B, GET1, SRSF9, ALX3, CENPX, C12orf57, EPOP, C17orf58, STN1, TOX4, PCNX3, TMEM240, AMBRA1,
ARL8B, TACC3, PNRC2, AKR7A3, MTMR4, AP1G1, YJEFN3, CCDC137, MED7, GZF1, TIPARP, ERCC6L, NAPRT, NASP, SMPD4, CCNC, C19orf25, NFRKB, CYS1, SREBF1, SPCS1, MXRA7, PRDX2, NSUN4, ARHGAP9,
KAT7, TOR2A, WAC, MBLAC1, MKRN1, DSCC1, FAR2, THBS3, MED19, SINHCAF, UFM1, SUZ12, KPNA2, POLG2, TRIB1, C9orf78, SKIC2, C2CD4D, THOC6, KREMEN2, MIF4GD, OR1E2, MRE11, UBB, GPIHBP1,
DNAJB6, DPH2, AMFR, SHARPIN, KRABD5, PRKCZ, GOLGA6B, PIGH, CHD7, KRTAP5-1, TSPYL5, SPG21, CCNB1IP1, KIAA2013, IPO5, SPAG9, RNF168, TLCD1, ALDOC, DIDO1, ATP13A1, PHF23, BHLHA15, DHX30, MRPS25,
NCOA6, RNF139, UBR5, CHRM4, MDK, TERT, NAGLU, RNF123, TNFRSF8, NME2, CUL2, CXXC1, VPS26A, METTL1, TFPT, SEPHS1, AIFM1, TEAD4, ARHGEF11, CA5A, KLF6, HNRNPAB, DDIT3, RMI2, MMP23B,
FOSL1, ORC3, RARS2, BRAT1, PAPOLA, ACSL3, RRAGC, PIN4, MT2A, STAG2, TSSK6, KXD1, GFM1, EARS2, APRT, KIFBP, NACA2, LCMT1, SLC25A38, EDC4, CCNL2, CENPP, TCFL5, UNC50, UBE2V1,
QRICH1, BORCS5, SCG5, ITGAV, PLEKHM1, EEF1D, KMT2D, FOXK1, VPS16, CCDC22, DDA1, HSP90AA1, PLEC, SLC25A28, PARP1, LRRC37A3, FBXL6, ATP23, MRPL11, TBC1D28, UNC119, RILP, CNOT9, IMMT, QRSL1,
MUC20, EMC6, MGAT1, DHRS7B, CHUK, FERMT2, DPY19L2, NPEPPS, TMEM82, GPC2, MED15, ARPC2, KIF15, TFAP4, LAGE3, BORCS8, SCNM1, TUBB4B, RHOA, CFAP97D1, WDR26, CCDC74B, HNF1A, TWNK, BRI3,
SOWAHC, WASHC5, UBA5, TBC1D5, IKBKG, PDCL3, PRRC2A, MATR3, KLF16, ZNF696, CEPT1, HIGD2A, MED24, NAGPA, FNDC10, ANKRD49, PRDM10, RHBDF1, RDM1, CARM1, EMC8, TMX2, DDX1, CIAO2A, RAB10,
PIGS, MRPL14, VPS29, TAF6L, GOLGA6D, JUNB, MORN1, UCHL5, BIRC6, ELMO3, AP1M1, ZFP36L1, CRK, FNDC3B, ELOF1, NME1, MANF, CBFB, GCN1, INS, CHTF8, TYW2, GNB1, EIF3L, KATNB1,
XYLT2, ACD, WDR73, ACAP3, FAAP20, H2BC18, TSC22D2, UBE2S, AKIRIN1, CNN2, INHBE, USE1, VWA1, CHTF18, EFNA3, OR4C46, UBAP2L, PPP6R3, ITGB5, COMMD2, EMC1, MED23, TAF5L, TRAF4, RBM10,
KDM8, ACTR5, FRG2C, SAP130, RER1, FOXA2, HSD17B10, UBE2J2, HEATR3, RNF40, CTAGE9, PCNP, INTS14, ZNF143, SH3BP5L, RAB18, POLR1G, MMGT1, KCTD10, TSLIG3B, STAMBP, CYP27B1, COMMD3, ARMC10, PDCD6,
DNAJC13, NUDT16L1, P2RX2, ARHGEF7, MAP2K2, SMIM3, DCAKD, WDR62, ELF2, COMMD9, LIMD2, SEPSECS, ARHGAP11A, ING1, LENG8, AARD, BBLN, RSAD1, PNKP, TEPSIN, KIAA1143, HSD11B1L, ABCD1, VPS52, NISCH,
RAB7A, STRIP1, LLPH, LUC7L2, SUGP2, TNFRSF12A, RANBP1, POLG, BCAP31, PTBP1, SPACDR, MBNL1, DDX19A, HMOX2, RRAGA, SELENOH, ATXN7L3, PGLS, ZNF687, LTBR, HNF4G, HEXIM1, DPH1, PRCC, TCERG1,
MBTPS2, SPAG5, IGLON5, HSF1, VPS36, PSMG1, PTDSS1, TNNT2, TAF13, MYO1H, PFDN4, WWTR1, SERF2, PTTG1, EMC4, SRI, USH1G, FAM50A, CXCL1, MAGEA6, NCOA4, MRPS35, RELA, GET4, MPRIP,
CERS2, TMEM41A, NAA35, SLC6A8, H2AC8, NUTM2A, AURKAIP1, RTN3, SEPTIN2, ALKBH4, PDCL, UBA6, NXT1, KCNA10, HEMK2, TATDN1, NHEJ1, CLDN6, BCL3, PFKFB4, IL9R, TRMT2A, THAP5, HSD17B12, TSPAN31,
PEX10, ZNF638, ARHGAP1, ENPP7, DSTN, FAF2, JMJD6, SREK1, FAAP100, SLC25A10
